microRNA set: leucine import across plasma membrane (GO:0098713)
Species: Mus musculus
Database: miEAA, GO Annotations indirect mature

microRNAs (13):
mmu-miR-1195, mmu-miR-694, mmu-miR-30e-5p, mmu-miR-425-5p, mmu-miR-136-5p, mmu-miR-876-5p, mmu-miR-706, mmu-miR-19b-3p, mmu-miR-3089-5p, mmu-miR-1199-5p, mmu-miR-709, mmu-miR-298-5p, mmu-miR-363-5p
